# Oxatomide H1-Antihistamine Action

Organism: Homo sapiens
Source: SMPDB, Enrichment Map gene sets

Genes (8):
GNAQ, GNB1, GNG2, HRH1, ITPR1, NFKB1, PLCB1, PRKCB

Identifier: SMP0059044
